# retinitis pigmentosa 87

Organism: Mus musculus
Source: Alliance of Genome Resources disease annotations
Evidence codes: IEA electronic annotation

A retinitis pigmentosa characterized by slowly progressive visual disturbance and extensive choroid/retinal atrophy that has material basis in heterozygous mutation in the RPE65 gene on chromosome 1p31.3.

Associated genes (1):
- Rpe65 (retinal pigment epithelium 65): implicated via orthology, IEA based on RPE65 (Hsa)

Identifier: DOID:0112144
Synonyms: retinitis pigmentosa 87 with choroidal involvement; RP87
Parent terms: is a autosomal dominant disease; is a retinitis pigmentosa
